Benzoyl Peroxide
Homo sapiens, Harmonizome dataset CTD Gene-Chemical Interactions

Link: http://ctdbase.org/detail.go?type=chem&acc=D001585
Set type: chemical
Association: gene-chemical associations by manual literature curation
Measurement: association by literature curation

Genes (18):
CAT, CRYZ, ESR1, G6PD, GJA1, GJB2, GSR, HRAS, IGF1, IL1A, IL6, MPO, NR3C1, ODC1, PARP1, PTGS2, SOD1, XDH
